Organism: Homo sapiens
Source: Harmonizome
SNP-phenotype association p-values curated from published GWAS

## Progranulin levels
A progranulin measurement is a quantification of progranulin, typically in blood. Progranulins are secreted glycosylated peptides implicated in frontotemporal disease, and low levels of progranulin are a risk factor for frontotemporal disease (Experimental Factor Ontology, EFO_0004625)
Genes: CELSR2

## Blood pressure measurement (cold pressor test)
Genes: FBXL13, CCDC141

## White blood cell count
The number of WHITE BLOOD CELLS per unit volume in venous BLOOD. A differential leukocyte count measures the relative numbers of the different types of white cells. (Experimental Factor Ontology, EFO_0004308)
Genes: ACKR1, PSMD3, GSDMA, EPS15L1, CDK6

## Waist Circumference - Triglycerides (WC-TG)
Genes: ZPR1, BUD13, GCKR, SPATA31H1, ZNF512

## Multiple sclerosis (OCB status)
Genes: HLA-DRA, HLA-DRB6, BTNL2, SNHG28, CLSTN2, LOC101927314

## Iron levels
disease cluster belonging to disease group metabolic (Genetic Association Database)
Genes: TF, TMPRSS6, HFE, SLC17A1, TFR2

## Helicobacter pylori serologic status
Genes: TLR10, FCGR2A

## Blood pressure (age interaction)
Genes: EHBP1L1, RAB31

## Glaucoma (primary open-angle)
disease cluster belonging to disease group vision (Genetic Association Database)
Genes: CDKN2B-AS1, PLEKHA7, COL11A1, TXNRD2, NCKAP5

## Functional impairment in major depressive disorder, bipolar disorder and schizophrenia
Genes: ADAMTS16, ST3GAL1, ZZEF1

## Serum tamsulosin hydrochloride concentration
Genes: CRPPA

## Epirubicin-induced leukopenia
Genes: MCPH1, ALPK1

## Hippocampal volume
Measurement of the volume of the hippocampus (Experimental Factor Ontology, EFO_0005035)
Genes: MSRB3, ASTN2, DPP4

## Biomedical quantitative traits
disease cluster belonging to disease group other (Genetic Association Database)
Genes: HECTD4, FAM3C, ATP2B1, FTO

## Asthma (toluene diisocyanate-induced)
disease cluster belonging to disease group immune (Genetic Association Database)
Genes: CTNNA3

## Vitamin D insufficiency
Genes: GC, NADSYN1, CYP2R1

## Renal function and chronic kidney disease
disease cluster belonging to disease group renal (Genetic Association Database)
Genes: AFG2B, SHROOM3

## Protein C levels
Genes: PROCR, EDEM2, PROC, BAZ1B

## Thyroid stimulating hormone
disease cluster belonging to disease group metabolic (Genetic Association Database)
Genes: PDE8B, TMEM196, HACE1

## Bipolar disorder (age of onset and psychomotor symptoms)
Genes: CGNL1, PRKAG2

## Plasminogen activator inhibitor type 1 levels (PAI-1)
Genes: SERPINE1, BMAL1, PPARG

## Tardive dyskinesia
the involuntary movements are tardive, meaning they have a slow or belated onset (Human Phenotype Ontology, HP_0040141)
Genes: DPP6

## Menarche and menopause (age at onset)
disease cluster belonging to disease group reproduction (Genetic Association Database)
Genes: MCM8, BRSK1, UIMC1, LIN28B, SYCP2L

## Schizophrenia (treatment refractory)
Genes: NFKB1

## N-glycan levels
Genes: FUT6, FUT8, HNF1A

## Urinary symptoms in response to radiotherapy in prostate cancer
Genes: MOB3B

## Social autistic-like traits
Genes: DCLK2, C10orf95-AS1, RIC8B, CBFA2T3

## Parkinson's disease (motor and cognition)
Genes: CLRN3, ODAPH, CTC1

## Immune response to anthrax vaccine
Genes: PITX1-AS1, SPSB1, ASTN2

## Cardiac repolarization
disease cluster belonging to disease group cardiovascular (Genetic Association Database)
Genes: LOC101927731, KCND3


Collection: GWAS Catalog SNP-Phenotype Associations
